microRNA set: prostatic bud formation (GO:0060513)
Species: Mus musculus
Database: miEAA, GO Annotations indirect mature

microRNAs (25):
- mmu-miR-31-5p
- mmu-miR-1948-3p
- mmu-miR-1191a
- mmu-miR-17-5p
- mmu-miR-669o-3p
- mmu-miR-1943-5p
- mmu-miR-126a-5p
- mmu-miR-410-3p
- mmu-miR-3473a
- mmu-miR-694
- mmu-miR-200c-3p
- mmu-miR-669a-3p
- mmu-miR-106b-5p
- mmu-miR-210-3p
- mmu-miR-203-3p
- mmu-miR-344e-3p
- mmu-miR-1912-3p
- mmu-miR-425-5p
- mmu-miR-20a-5p
- mmu-miR-669a-3-3p
- mmu-miR-185-5p
- mmu-miR-882
- mmu-miR-3061-3p
- mmu-miR-92a-3p
- mmu-miR-344d-3p
